# maturity-onset diabetes of the young pathway

Organism: Homo sapiens
Source: Rat Genome Database Pathway Ontology annotations
Evidence codes: IEA electronic annotation

Maturity onset diabetes of the young (MODY) represents any of a number of hereditary, monogenic forms of diabetes caused by mutations in several genes.

Genes annotated directly: IEA from KEGG (25):
- HNF1B (HNF1 homeobox B)
- NKX6-1 (NK6 homeobox 1)
- PAX4 (paired box 4)
- HES1 (hes family bHLH transcription factor 1)
- BHLHA15 (basic helix-loop-helix family member a15)
- NKX2-2 (NK2 homeobox 2)
- NEUROD1 (neuronal differentiation 1)
- NR5A2 (nuclear receptor subfamily 5 group A member 2)
- IAPP (islet amyloid polypeptide)
- PKLR (pyruvate kinase L/R)
- HHEX (hematopoietically expressed homeobox)
- NEUROG3 (neurogenin 3)
- FOXA3 (forkhead box A3)
- HNF4A (hepatocyte nuclear factor 4 alpha)
- ONECUT1 (one cut homeobox 1)
- FOXA2 (forkhead box A2)
- SLC2A2 (solute carrier family 2 member 2)
- PAX6 (paired box 6)
- HNF4G (hepatocyte nuclear factor 4 gamma)
- MNX1 (motor neuron and pancreas homeobox 1)
- HNF1A (HNF1 homeobox A)
- PDX1 (pancreatic and duodenal homeobox 1)
- MAFA (MAF bZIP transcription factor A)
- INS (insulin)
- GCK (glucokinase)

Identifier: PW:0001038
Synonyms: Mason-type diabetes pathway; maturity onset diabetes of the young pathway; MODY pathway
Parent terms: is a diabetes mellitus pathway
